GO term: negative regulation of oligodendrocyte progenitor proliferation
Species: Macaca mulatta
Database: Gene Ontology annotations
Description: Any process that stops or decreases the rate or extent of oligodendrocyte progenitor proliferation.
Identifier: GO:0070446
Synonyms: negative regulation of oligodendrocyte precursor proliferation
Parent terms: is a negative regulation of gliogenesis; is a regulation of oligodendrocyte progenitor proliferation; is a negative regulation of neural precursor cell proliferation
Regulates: negatively regulates oligodendrocyte progenitor proliferation
Aspect: biological process
Evidence codes: IEA electronic annotation

Genes annotated directly (2):
- CNTFR (ciliary neurotrophic factor receptor): involved in, IEA
- GDPD2 (glycerophosphodiester phosphodiesterase domain containing 2): involved in, IEA
